microcephalic osteodysplastic primordial dwarfism type II
Homo sapiens, Alliance of Genome Resources disease annotations

An osteochondrodysplasia that is a form of microcephalic osteodysplastic primordial dwarfism that has material basis in homozygous or compound heterozygous mutation in the PCNT gene, encoding pericentrin, on chromosome 21q22. It is characterized by intrauterine growth retardation, severe proportionate short stature, and microcephaly.

Identifier: DOID:0060609
Synonyms: Majewski osteodysplastic primordial dwarfism type II; microcephalic osteodysplastic primordial dwarfism, type 2; microcephalic osteodysplastic primordial dwarfism with tooth abnormalities; MOPD2; MOPD II; MOPDII
Parent terms: is a autosomal recessive disease; is a Microcephalic Osteodysplastic Primordial Dwarfism
Evidence codes: IAGP association of genotype and phenotype; IEA electronic annotation

Associated genes (1):
- PCNT (pericentrin): implicated via orthology, IEA based on Pcnt (Mmu) | implicated, IAGP PMID:18157127; IAGP PMID:18174396; IAGP PMID:21567919; 2 more
